# HP_GALACTORRHEA

Organism: Homo sapiens
Source: MSigDB 2026.2.Hs, Human Phenotype Ontology

Galactorrhea. Spontaneous flow of milk from the breast, unassociated with childbirth or nursing. [https://orcid.org/0009-0006-4530-3154]

Members (9):
- CDH23 (cadherin related 23)
- MEN1 (menin 1)
- CD4 (CD4 molecule)
- AIP (AHR interacting HSP90 co-chaperone)
- CDKN1B (cyclin dependent kinase inhibitor 1B)
- IRF4 (interferon regulatory factor 4)
- CDKN2B (cyclin dependent kinase inhibitor 2B)
- GPR101 (G protein-coupled receptor 101)
- PRLR (prolactin receptor)

Exact source: HP:0100829
